Organism: Rattus norvegicus
Source: miEAA, GO Annotations indirect mature

microRNAs (1):
rno-miR-141-3p

microRNA set: positive regulation of mismatch repair (GO:0032425)
